Set: gamma-secretase complex
Species: Homo sapiens
Database: Harmonizome dataset COMPARTMENTS Text-mining Protein Localization Evidence Scores
Description: A protein complex that has aspartic-type endopeptidase activity, and contains a catalytic subunit, presenilin (PS), that is a prototypical member of the GxGD-type aspartyl peptidases. The complex also contains additional subunits, including nicastrin, APH-1, PEN-2, and a regulatory subunit, CD147. Gamma-secretase cleaves several transmembrane proteins including the cell surface receptor Notch and the beta-amyloid precursor protein. (Gene Ontology, GO_0070765)
Set type: cellular component
Association: protein-cellular component associations from automated text-mining of biomedical literature
Measurement: association by text-mining

Genes (180):
NOTCH1, PSEN1, NCSTN, APH1A, PSENEN, BACE1, APP, PSEN2, JAG1, BACE2, NOTCH2, ADAM10, NOTCH2NLA, HM13, NOTCH4, APBB1, DLL4, NOTCH3, HES5, ERBB4, DLL1, RBPJ, IDE, ADAM17, HEY1,
APLP1, APLP2, NCLN, MAP3K20, JAG2, MME, MAML1, APOE, SPPL3, CILK1, APBA1, TMED10, SPPL2B, UBQLN1, HEY2, HEYL, ITM2B, NGFR, ADAM9, DLK1, APEH, LRP1B, SORL1, KAT5, CDH2,
DLL3, DTX1, LDLR, FURIN, EFNB2, FBXW7, APBB3, SPINK4, CTSB, CTSD, LGALS4, TMEM102, CRB2, APBB2, CDH1, NUMB, ZMYM5, TMEM147, HES7, BSG, AKT1, CD44, FLT1, DHCR24, ICAM5,
NGF, POFUT1, NRG1, TSPAN33, ORMDL2, NEUROG3, MAPT, CASP3, TFCP2, ABCA7, LAP3, ITM2C, QPCT, AMN1, ORMDL1, SPON1, ACHE, TNF, TP53, SPPL2A, EGFR, GSK3B, PRNP, MSX2, CFD,
CTF1, CD82, VEGFA, PTEN, HES1, BCHE, KLF4, GGA1, MAPK8, NRXN3, PROM1, GPS1, KCND2, CBFA2T3, NLE1, MMP25, SOX8, CCN3, MTCH1, TAL1, APBA2, PREP, CD4, PPIL2, SORCS3,
ATOH1, EPHB2, MASP1, LRP2, CCND1, KRTCAP2, PTCRA, CH25H, CHD3, SORCS2, RER1, JUN, RELN, ALG3, COL25A1, PICALM, SEZ6L2, CCR3, SDC3, HELT, H4C4, H4C14, H4C8, H4C9, H4C11,
H4C12, H4C1, H4C6, H4C5, H4C3, H4C2, H4C15, H4C13, H4C16, YWHAQ, NUMBL, GPR3, NRG2, EPHB4, CTNND2, TRAF6, ATOH7, RFX2, CNTN2, LMO1, VLDLR, FGF20, SELENOM, OLIG2, SREBF1,
AGER, LRP8, LYL1, EGFL7, CTNND1
